Transcription factor: MEF2D (myocyte enhancer factor 2D)
Organism: Homo sapiens
Source: TFLink, small- and large-scale evidence

Targets (511):
ABCC3, ACBD5, ACP2, ACTR3B, ACTR3C, ACYP1, ADAR, ADAT2, ADD1, ADGRD1, ADIPOR2, AFG2B, AHCYL2, AHI1, AKR1E2, AKT1S1, ALDH1A2, ALDH5A1, ALPL, AMN1, ANGPT1, ANGPTL4, ANKRD34A, ANKRD40, ANKRD65,
ANPEP, ANXA11, AP2S1, AP3M2, AP3S2, AP5Z1, AQP1, AQR, ARHGAP1, ARID4A, ARMH4, ART1, ASAP3, ASB8, ASF1A, ASPH, ATAD2, ATF3, ATF7IP, ATF7IP2, ATG3, ATL3, ATM, ATP13A3, ATP2B4,
ATP2C1, ATP5PF, ATP8A2, BAX, BCAS3, BCAT1, BCKDHA, BCL9L, BKGD, BLOC1S3, BMAL1, BMPR1A, BNIP3L, BOD1, BPTF, BRD3OS, BRME1, BRSK1, BRWD1, BUB1, BZW2, C11orf24, C19orf38, C2CD3, C3orf86P,
C5orf15, C6orf62, C6orf89, CABIN1, CACYBP, CALHM5, CASC3, CASD1, CAT, CC2D1A, CCDC124, CCDC136, CCDC174, CCDC59, CCN1, CCNI, CCNL1, CCRL2, CD14, CDCA3, CDKL3, CDYL, CENPA, CENPK, CENPP,
CEP120, CHD2, CHD4, CHPT1, CILP, CKB, CLEC16A, CLPX, CMTM3, CNOT1, CNOT7, COA6, COL4A2, COMMD10, COX16, CP, CPAP, CPEB4, CPNE2, CREB1, CREB3L2, CRYBG2, CTNNA2, CTNS, CUL4A,
DACT3, DAZAP1, DDN, DENND1A, DEPP1, DGCR8, DHRS3, DHRSX, DHX40, DHX58, DNAJB2, DNM2, DNMT3B, DOCK6, DRG2, DUS1L, DUSP22, DYNC2I2, DZIP1L, EFCAB14, EFHB, EIF2D, ELAPOR2, ELF2, ELOC,
ENAM, ENC1, ENGASE, EOGT, ERAP1, ERCC1, ERH, ERI1, EVA1B, EXOSC5, EZH2, EZR, FAAP20, FBXL5, FBXO4, FCHSD2, FHL2, FHL3, FKBP8, FNBP4, FOXK2, FSD2, GABPA, GABPB1, GBA1,
GDAP1, GET4, GFI1B, GFY, GGT1, GNA12, GNA13, GNAS, GNG4, GNL3L, GOLGA3, GPCPD1, GPRC5C, GTF2IRD1, GYS1, HACD2, HBD, HCFC1, HDAC5, HDAC6, HDAC7, HDAC9, HDDC2, HEATR5A, HEXA,
HJV, HMG20A, HNRNPD, HPN, HROB, HSD17B12, HSPA9, HSPB1, HSPBP1, HTR5A, HUS1, IFRD2, IFTAP, IGF2BP3, ILF3, IMPACT, INHA, INHBE, IRGQ, ITGAM, ITGB5, JUN, KAT5, KBTBD8, KCNAB1,
KCND2, KCNH2, KCNJ11, KCNN1, KDM3A, KDM5C, KHSRP, KIRREL2, KLF6, KLF7, KLHDC9, KLHL30, KNL1, LAMP1, LDLRAP1, LEKR1, LEMD2, LEPROTL1, LMNA, LNX1, LRP6, LRPPRC, LRRC28, LRRC39, LRRC8C,
LSM10, LSR, MADD, MAK16, MALSU1, MAP3K4, MAP3K7, MAP4K3, MAPK6, MARCHF1, MARCHF2, MAST4, MBD5, MCAT, MEAF6, MEF2A, MEF2C, MEF2D, METTL13, METTL25, MFAP3L, MGME1, MID1IP1, MKS1, MOG,
MOK, MRPL48, MTARC1, MTMR9, MTSS1, MTTP, MYBPHL, MYH7B, MYL12A, MYLK3, MYO18A, MYO18B, MYOM2, NAGLU, NAP1L1, NAV1, NBPF12, NDC1, NDRG4, NEK11, NEK6, NELFE, NF1, NFATC3, NFX1,
NKTR, NOL8, NOSIP, NPL, NR1H3, NR4A1, NR4A2, NRBF2, NRSN2, NUP155, OBSL1, ODAD1, OFD1, OPLAH, OTUD5, P4HB, PAK6, PANK1, PARK7, PAX6, PAXBP1, PCCB, PCID2, PDE3B, PDE4D,
PDS5A, PEAK1, PEX13, PEX3, PHLPP2, PHRF1, PIAS1, PICALM, PIK3AP1, PIK3R3, PIP4K2A, PKN1, PLA2G12A, PLA2G4C, PLGRKT, PNRC1, POGZ, PPFIA4, PPM1G, PPP1R3D, PPP2R5A, PRELID3A, PRICKLE1, PRPSAP1, PRSS23,
PRTFDC1, PSMB9, PTBP1, PTH2, PTMS, PTPA, PURB, PYCR1, RAD9B, RAPGEF6, RBBP4, RFX2, RGS20, RHOB, RIN3, RPF1, RPL31, RPS14, RPS26, RPS29, RPS7, RTF1, S100A2, S100Z, SAE1,
SAMD9L, SCYL3, SDE2, SEC14L1, SEC24C, SEC31B, SEMA3C, SEPTIN4, SEPTIN5, SFT2D2, SGCA, SKIC2, SLC12A8, SLC35A5, SLC35D4, SLC38A1, SLC39A9, SLC41A1, SLC7A8, SLC8B1, SLC9A1, SMCO1, SMDT1, SNX5, SOD2,
SOST, SP2, SP8, SPAG5, SPATA2, SPATS2L, SPG11, SPHK1, SPINK4, SPRED1, SQSTM1, SRRM5, SSBP4, ST3GAL2, ST7, STRIP1, SUCLA2, SULT1A2, SUMO2, SUN1, SUN3, SYCN, SYNPO2L, SYT12, TAF1D,
TAP1, TARS2, TBC1D17, TBCD, TBL1X, TCERG1, TCTN1, TFAP2A, TIMM50, TKT, TLR5, TM9SF4, TMBIM1, TMCC2, TMED1, TMEM14B, TMEM161B, TMEM187, TMEM248, TMEM259, TMEM268, TMEM38B, TNS3, TOLLIP, TOMM40,
TOR1A, TPGS1, TRAPPC2, TRAPPC2B, TRAPPC6A, TRAPPC9, TRIB1, TRIB3, TRIM33, TRIM38, TRMT13, TRNAU1AP, TSC1, TSC22D1, TSLIG1, TSSK3, TTC23, TTLL12, TTLL4, TUBA1B, TULP2, TXNDC11, U2AF2, UBA5, UBAP2,
UBE2B, UBE2I, UBE2O, UBR1, UFSP1, UHMK1, USF1, USP48, USP6NL, UTP11, VDAC2, VMP1, VPS29, VPS33A, VWA7, WBP1L, WBP2, WDPCP, WDR36, WTAP, XRRA1, YWHAH, ZBED5, ZBTB44, ZC3H6,
ZCCHC10, ZCCHC7, ZFAND5, ZFYVE1, ZNF175, ZNF24, ZNF341, ZNF408, ZNF436, ZNF576, ZSCAN31
